Set: thromboplastin
Species: Homo sapiens
Database: Harmonizome dataset GeneRIF Biological Term Annotations
Set type: biological term
Association: gene-biological term associations from literature-supported statements describing functions of genes
Measurement: association by literature curation

Genes (8):
- F5 (coagulation factor V)
- F10 (coagulation factor X)
- HRG (histidine rich glycoprotein)
- KNG1 (kininogen 1)
- F2 (coagulation factor II, thrombin)
- F7 (coagulation factor VII)
- F12 (coagulation factor XII)
- F3 (coagulation factor III, tissue factor)
